transcription by RNA polymerase II
Nakaseomyces glabratus CBS 138, Gene Ontology annotations

The synthesis of RNA from a DNA template by RNA polymerase II (RNAP II), originating at an RNA polymerase II promoter. Includes transcription of messenger RNA (mRNA) and certain small nuclear RNAs (snRNAs).

Identifier: GO:0006366
Synonyms: transcription from Pol II promoter; transcription from RNA polymerase II promoter
Parent terms: is a DNA-templated transcription
Child terms with annotated genes: transcription initiation at RNA polymerase II promoter (24); transcription elongation by RNA polymerase II (4); termination of RNA polymerase II transcription (3)
Aspect: biological process
Evidence codes: IEA electronic annotation

Genes annotated directly (2):
- CAGL0I07799g: acts upstream of or within, IEA
- CAGL0L04774g: acts upstream of or within, IEA

Further genes annotated to more specific terms (28):
- CAGL0K04543g
- AMT1
- CHD1 (chromatin-remodeling ATPase CHD1)
- CAGL0L08250g
- CAGL0E02453g
- SNF2 (SWI/SNF catalytic subunit SNF2)
- CAGL0M11264g
- CAGL0H10318g
- CAGL0F07381g
- CAGL0J10934g
- CAGL0H04411g
- RPB1
- CAGL0M05863g
- CAGL0L02799g
- CAGL0J06842g
- CAGL0H04829g
- RPB2 (DNA-directed RNA polymerase II subunit RPB2)
- ADA3
- CAGL0H04697g
- CAGL0K07964g
- CAGL0G09317g
- CAGL0J07106g
- CAGL0J07414g
- CAGL0I06688g
- CAGL0L02057g
- CAGL0G04059g
- CAGL0F07249g
- GCN5 (histone acetyltransferase GCN5)
